Toll Like Receptor 9 (TLR9) Cascade
Homo sapiens, Harmonizome dataset Reactome Pathways 2024

Link: https://reactome.org/PathwayBrowser/#/R-HSA-168138
Set type: pathway
Association: protein-pathway associations from curated pathways
Measurement: association by literature curation

Genes (109):
AGER, ALPK1, APP, ATF1, ATF2, BTRC, CASP8, CD14, CHUK, CREB1, CUL1, DUSP3, DUSP4, DUSP6, DUSP7, ECSIT, EEA1, ELK1, FBXW11, FOS, HMGB1, IKBIP, IKBKB, IKBKG, IRAK1,
IRAK2, IRAK4, IRF5, IRF7, JUN, LRRC14, LY96, MAP2K1, MAP2K3, MAP2K4, MAP2K6, MAP2K7, MAP3K1, MAP3K7, MAP3K8, MAPK1, MAPK10, MAPK11, MAPK14, MAPK3, MAPK7, MAPK8, MAPK9, MAPKAPK2, MAPKAPK3,
MEF2A, MEF2C, MYD88, N4BP1, NFKB1, NFKB2, NFKBIA, NFKBIB, NKIRAS1, NKIRAS2, NLRC5, NLRX1, NOD1, NOD2, PELI1, PELI2, PELI3, PIK3C3, PIK3R4, PPP2CA, PPP2CB, PPP2R1A, PPP2R1B, PPP2R5D, RBSN,
RELA, RIPK2, RPS27A, RPS6KA1, RPS6KA2, RPS6KA3, RPS6KA5, S100A12, S100B, SAA1, SKP1, SLC15A4, TAB1, TAB2, TAB3, TASL, TICAM1, TICAM2, TIFA, TLR4, TLR7, TLR9, TNIP2, TP53, TRAF2,
TRAF6, UBA52, UBB, UBC, UBE2N, UBE2V1, USP14, USP18, VRK3
